Gene list: DGKQ
Species: Homo sapiens
Database: Harmonizome dataset Pathway Commons Protein-Protein Interactions
Description: diacylglycerol kinase, theta 110kDa. The protein encoded by this gene contains three cysteine-rich domains, a proline-rich region, and a pleckstrin homology domain with an overlapping Ras-associating domain. It is localized in the speckle domains of the nucleus, and mediates the regeneration of phosphatidylinositol (PI) from diacylglycerol in the PI-cycle during cell signal transduction. [provided by RefSeq, Jul 2008] (NCBI Entrez Gene Database, 1609)
Link: http://www.ncbi.nlm.nih.gov/gene/1609
Set type: interacting protein
Association: protein-protein associations from low-throughput or high-throughput protein-protein interaction data
Measurement: association by data aggregation

Genes (690):
ANAPC7, ATP6V1B2, SCARB2, SEC61B, FLOT1, KYAT1, RIMS1, SH3BP1, CLCN7, PDS5B, SMC1A, ARL6IP1, ATM, SNAPIN, PLIN3, ANXA1, VTI1A, RHOF, NCAPG, RABAC1, NEU1, RHOA, AKT1S1, ASAH1, SIGMAR1,
PIK3R4, ERLIN2, GOLIM4, AP3B1, SCAMP1, RAB1B, TMED1, SNX13, ARF6, STX16, PLS1, OSBPL3, ELMO3, CDK11A, BLOC1S2, DCTN2, AP3S1, ARL1, SEPTIN11, CUX1, CDIPT, SMC2, NUP50, EXOC5, HIP1,
NSMCE3, EPS8, MAPKAPK2, KDM5B, SCAMP2, PLA2G4B, LGMN, DOCK1, GNAS, CPNE1, ATP6V1C2, EPB41L2, PLEKHA2, TMED10, EXOC4, TJP1, VPS26A, OSBPL11, YIF1A, GNAQ, PHLDA3, ARF4, CANX, XPO7, ANXA2,
PSEN1, CHP1, VAMP3, PHLDA2, MAPK1, GRTP1, SPTBN1, BLOC1S4, EIF2B5, BCAP29, SCFD2, PRKAB1, EPB41L5, VPS18, RAP1A, SGK3, MAP2K2, KHDRBS1, EPS8L2, HOOK1, CLN5, DNM1L, BAZ1A, FGD4, IQGAP2,
EHD1, EXOC6, CSNK2A2, STXBP2, ABR, AGK, ITPK1, GBF1, SH3GLB2, RAB43, PPP4R3A, BLOC1S5, RAB1A, DYNLL1, BAIAP2, TNK1, CKAP5, EIF2B1, IST1, SACM1L, MON2, GRIPAP1, GOSR2, TAGLN2, NEDD1,
TBC1D17, RAB10, AP2A2, GNB1, CISD2, ATP6V1C1, RAB25, ATP6V1G1, OSBP, STAM, MYOF, STOML2, BIN1, DNM2, PRKAG1, ERGIC2, CCND1, ROCK1, RAB23, RB1, UHRF1, ARAP3, ARAP1, PITPNA, MYO7B,
STAT5A, BCAP31, MAPK8IP3, HAX1, CDC42BPG, ANXA6, CNPY3, WDFY1, CENPV, TTC19, RALB, SNF8, CTNNB1, WASHC4, ATG3, KIF1A, PLEKHH1, RAN, RAB21, NRF1, SNX15, LRCH4, GDI2, NUDC, AIDA,
MCM2, YKT6, SH3GLB1, ARHGEF10L, CAB39, KLC2, RRAS2, SEC31A, ACTN4, RAB7A, GRB2, PLEKHG3, RAB5C, SNX8, PCYOX1, USO1, TSG101, ANXA9, PRKAR2A, SKP1, RAB33B, BET1, RABEP1, MAPK3, BAZ1B,
USP9X, NRAS, LGR5, SMAD4, TRAPPC5, ARHGEF1, CASK, XPOT, RHOT2, DUSP3, DIAPH1, IRF9, CPNE3, VPS4B, MVB12A, RASL11A, DTNBP1, PLEKHA1, SNX14, COPE, EXOC7, VPS45, ERGIC1, GAA, SLC25A33,
MVP, GOLT1B, ANXA5, PPP1R7, KIF2A, AP1M2, STAMBPL1, AHNAK, CDC23, PIK3R1, SEC23A, PDCD6IP, TRAPPC4, EIF2B3, STXBP3, CHMP5, VPS11, CDK5, PITPNB, RABL3, MOSPD2, AP1S1, SCAMP3, SWAP70, WASHC2A,
PTPN1, STAG1, CSNK1A1, GLYR1, PRAF2, ARHGAP1, AP3D1, SMC3, MAPK8, TGFBRAP1, TLN1, TP53BP2, DOP1B, DOCK6, NAGLU, RAB9A, SNX1, LAMP1, SPECC1L, NAPG, PDCD6, VPS33A, RHEB, RALA, ARHGAP18,
ATP6V1A, MAPKAPK3, DYNC1I2, ANKFY1, PPP2R2A, SNTB2, GOLGA7, NEK6, STARD5, AP1G1, EIF2B2, MAD2L1, PTP4A1, FGD3, EXOC2, CHMP1A, ANKRD11, CDC42, REPS1, VIPAS39, MAPK13, ARFRP1, ILK, CLTC, TSC1,
MOB1B, VPS36, COG4, RAC1, IQGAP3, RIN1, SNAP23, RAB5A, VPS29, ATG5, LRP10, SMC4, NIBAN2, PPP1R9B, PLEKHA5, STX18, CDK4, RAB3GAP1, ERLIN1, STAT6, GIGYF2, HGS, PHB2, SEL1L, RAPGEF4,
DCTN3, PLA2G4A, MYH9, SEC22B, WASL, ZWILCH, RACGAP1, ATP6V1H, ANXA11, TBC1D1, ECSIT, PTK2B, SDF4, CCDC50, DOCK5, CPLX1, NKIRAS2, SNX6, SNX12, SEPTIN2, ARFGEF2, SYK, MAPK7, GM2A, CTSA,
RSU1, TXLNG, ARFGEF1, BLOC1S6, GOPC, TEC, RIC8A, RAB18, DYNC1LI2, RUFY1, SAR1A, RAB13, AP3M1, ARL5A, FIG4, TRAPPC3, RINT1, NRBP1, TAP1, PLEKHA7, PTPN6, GAPVD1, TAP2, HOOK2, CNN2,
PDCD4, CIB1, ARCN1, HSPA1B, PPP1CB, VAC14, DST, RAB11B, EPHA2, BCCIP, PGAM5, ATR, MYO6, TBC1D9B, ATP6V0D1, ARHGAP35, RAP1GDS1, CALR, PDZD8, WLS, STARD7, PPP1CA, RMND1, MAP2K3, VAMP7,
CHMP2A, VAPB, DIDO1, CHMP1B, SFT2D3, SH2D3A, ARHGEF26, SCFD1, SEPTIN10, MAPRE1, FLNB, SEPTIN9, RANBP17, VAV2, GPRC5A, ARHGEF2, RHOG, LAMP2, VPS4A, COMMD3, TBC1D4, JAK1, VPS39, FLII, FRMPD3,
ATP6V1D, CHMP6, COPZ1, ASPSCR1, STAT5B, HLA-C, PRKAA1, TAOK3, STX7, GNAI1, SNX7, ARHGAP8, VTA1, NAAA, WASH2P, SEPTIN14, PLEC, SYNJ2BP, AP2M1, HCFC1, ANXA3, SMAD2, NEK9, RPS6KA3, PIK3C2B,
CHD4, TLN2, TBC1D10B, GALC, PPM1B, ACAP2, ARF1, SPC25, VRK1, DGKK, PACSIN2, ZW10, STX17, STEAP3, PPM1A, EXPH5, SHB, TXLNA, BLOC1S1, FERMT1, TTI1, HAUS3, MARK2, VASP, RAB2A,
GNA11, VPS16, EIF2D, STK39, OXSR1, SNX5, PTPN9, RAB5B, RBX1, RAP2B, PTK2, CLASP2, USP8, VPS28, TRRAP, LSG1, CACYBP, SNX9, MAP1S, EXOC1, PHB1, SNAP29, VAPA, COPG1, KIF4A,
GNAI3, EXOC3, KLC4, ARL8B, RPS6KA4, RABL2A, STAT3, GOLPH3, EIF2B4, GADD45GIP1, USE1, CDC42BPB, PCTP, STX5, TFRC, SFT2D2, RSF1, RANGAP1, TBC1D15, HAUS1, CHD3, ZFPL1, CHEK1, MTOR, GTPBP1,
RAB19, SYNE2, HLA-B, ADRM1, ERBB3, CALM1, CSNK1D, ILKAP, GNAI2, KIF5B, RAB35, ATP6V0C, HTT, TM9SF1, LAMTOR3, ATP6V1E1, KIFC1, SNX17, KNTC1, NAPA, XPO4, ZWINT, AP2A1, ANXA7, KIF11,
CDC5L, HIP1R, LYN, LIN7C, PRKCD, SNX27, SCYL1, COPB1, ARL8A, EGFR, SEPTIN7, LMO7, RRAS, VPS25, LEMD3, SNX4, RAB14, SH3GL2, PDS5A, ADAM10, IQGAP1, ARL2, PMF1, STAT1, ARL15,
TPX2, OSBPL10, AP2B1, PPP2R1B, NCSTN, KLC1, BNIP1, CTNND1, URGCP, MAPK14, SCAMP4, GOSR1, RHOT1, TNFAIP8, PIN1, DNMBP, TAOK1, STARD10, COG5, UNC93B1, SEC61A1, PPP2CA, VPS51, TRIM24, STK38,
EHD4, TRIM28, RAB20, FNBP1L, RAB17, PLEK2, LRBA, STX12, ABI1, RACK1, PLEKHF2, TELO2, PRKDC, VPS52, NF1, SEC61G, EXOC8, VPS35, IPCEF1, RAB3GAP2, ARAF, RIF1, ERGIC3, RANBP1, VAMP8,
PPP5C, RTN3, STX3, UCHL3, WDFY3, CDK1, EPS8L3, ANXA4, DYNC1H1, CLTA, SNX2, DYNC1LI1, GBA1, ATG7, ARHGAP17, CFL1, RAB8A, TOM1, SNX3, VPS37B, PPT1, PITPNM1, ERBIN, TUBGCP2, GOLPH3L,
ZFYVE1, RPS6KA5, OSBPL8, ACSF2, PKN2, WASF2, SELENBP1, CADPS2, VPS33B, NF2, KIF20B, SNPH, APPL2, WASHC5, SCP2, RPS6KA1, SEPTIN8, SHD, CLPB, PSAP, ULK3, GSK3B, USH1C, SLC30A9, PICK1,
COPB2, NSF, RABL6, COG3, EIF4H, MAP2K4, EPHB2, RAB6A, TJP2, DYNLRB1, LANCL1, ACOT11, EZR, CDC42SE2, STX4
